# regulation of protein localization to membrane

Organism: Danio rerio
Source: Gene Ontology annotations
Aspect: biological process
Evidence codes: IBA biological aspect of ancestor

Any process that modulates the frequency, rate or extent of protein localization to membrane.

Genes annotated directly (2):
- gpc3 (glypican 3): involved in, IBA
- gpc5c (glypican 5c): involved in, IBA

Further genes annotated to more specific terms (16):
aldh7a1 camk2b1 camk2b2 camk2d1 camk2d2 camk2g1 cnsta gripap1 lyplal1 mesd neto1l neto2a neto2b stac stac3 zdhhc7

Identifier: GO:1905475
Synonyms: regulation of protein localisation in membrane; regulation of protein localization in membrane
Parent terms: is a regulation of protein localization; is a regulation of cellular localization
Regulates: regulates protein localization to membrane
Child terms with annotated genes: regulation of neurotransmitter receptor localization to postsynaptic specialization membrane (3); regulation of protein localization to plasma membrane (12); regulation of receptor clustering (1); negative regulation of protein localization to membrane (2); positive regulation of protein localization to membrane (4)
